Organism: Homo sapiens
Source: Human Phenotype Ontology gene annotations

Genes with this phenotype in their diseases (6):
- FOXE1 (forkhead box E1): Familial papillary or follicular thyroid carcinoma (ORPHA:319487, very frequent)
- MMP14 (matrix metallopeptidase 14): Multicentric osteolysis-nodulosis-arthropathy spectrum (ORPHA:371428, occasional)
- RET (ret proto-oncogene): multiple endocrine neoplasia type 2B (OMIM:162300)
- MMP2 (matrix metallopeptidase 2): Multicentric osteolysis-nodulosis-arthropathy spectrum (ORPHA:371428, occasional)
- HABP2 (hyaluronan binding protein 2): Familial papillary or follicular thyroid carcinoma (ORPHA:319487, very frequent)
- MINPP1 (multiple inositol-polyphosphate phosphatase 1): Familial papillary or follicular thyroid carcinoma (ORPHA:319487, very frequent)

Further genes annotated to more specific terms (10):
- AIP (AHR interacting HSP90 co-chaperone)
- ALMS1 (ALMS1 centrosome and basal body associated protein)
- DICER1 (dicer 1, ribonuclease III)
- GeneID:136932118
- GPR101 (G protein-coupled receptor 101)
- KEAP1 (kelch like ECH associated protein 1)
- MAD1L1 (mitotic arrest deficient 1 like 1)
- NKX2-1 (NK2 homeobox 1)
- SASH1 (SAM and SH3 domain containing 1)
- TG (thyroglobulin)

Phenotype: Nodular goiter
Enlargement of the thyroid gland related to one or more nodules in the thyroid gland.
Identifier: HP:0005994
Synonyms: Nodular goitre
Parent terms: is a Goiter
Child terms with annotated genes: Multinodular goiter (10)
